Organism: Rattus norvegicus
Source: Gene Ontology annotations
Aspect: molecular function
Evidence codes: ISO sequence orthology

Genes annotated directly (1):
- Blvrb: enables, ISO

GO term: FMN reductase (NADPH) activity
Catalysis of the reaction: FMNH2 + NADP+ = FMN + NADPH + 2 H+.
Identifier: GO:0052873
Synonyms: NADPH dehydrogenase (FMN) activity
Parent terms: is a FMN reductase [NAD(P)H] activity
